GO term: atrial cardiac muscle tissue morphogenesis
Species: Gallus gallus
Database: Gene Ontology annotations
Description: The process in which the anatomical structure of cardiac atrium muscle is generated and organized.
Identifier: GO:0055009
Synonyms: atrial heart muscle morphogenesis; atrial myocardium morphogenesis; cardiac atrium muscle morphogenesis
Parent terms: is a cardiac muscle tissue morphogenesis; part of cardiac atrium morphogenesis; part of atrial cardiac muscle tissue development
Aspect: biological process
Evidence codes: IEA electronic annotation

Genes annotated directly: involved in, IEA (4):
BMP10, MYH7, NOG, PROX1
